microRNA set: IFRD2
Species: Homo sapiens
Database: miEAA, NPInter mature

microRNAs (5):
- hsa-miR-4735-5p
- hsa-miR-18b-5p
- hsa-miR-615-3p
- hsa-miR-370-3p
- hsa-miR-18a-3p
